Disease: Congenital disorder of glycosylation type 1A
Species: Homo sapiens
Database: DisGeNET, all sources
UMLS: C0349653
Class: Disease or Syndrome

Score 0.3 or more (1):
- PMM2 (phosphomannomutase 2)

Score below 0.1, mostly text-mined (9):
PMM1, MPI, LEMD3, AHCY, GYPA, GYPB, GYPE, OGA, ALG6
